Organism: Mus musculus (genes given as human orthologs)
Source: Harmonizome dataset Allen Brain Atlas Adult Mouse Brain Tissue Gene Expression Profiles
Set type: tissue
Association: gene-tissue associations by differential expression of gene across tissues
Measurement: gene expression by in situ hybridization

High expression (1643):
PTPRN, DDB2, PAQR8, PRRG4, TUBA3E, KCNRG, CPSF7, MAGED1, FAM209B, ACACA, MRFAP1, ZDHHC21, AWAT1, OR2C1, PRSS35, IL12RB1, PRP4K, RCE1, DSC2, SPN, NR2C1, C16orf78, TRAF3, PRODH2, CCDC97,
WDR72, XPNPEP2, PARPBP, NDE1, OR1D2, RASGRP3, C10orf62, CD19, GSDMD, IRAK1BP1, RNF222, RPL13A, SEMA4F, NACA, SAMD15, HILPDA, RNF7, HPX, PHYKPL, TAS2R38, USP13, MPP4, SPTSSA, PRAF2, HGS,
IFNG, PSMB2, DOK1, PCNX3, VWA5B1, LYG2, UCP3, MSH2, MGAT4B, SLU7, TUBB3, SLC26A3, TMEM54, QNG1, MRGPRG, ARHGAP42, YJU2B, POT1, CD3E, GPR139, HAUS2, MRGPRE, PASK, MUC20, GRAMD2B,
MAPK9, TLN1, PCDHB1, OTOP1, TAFA5, LILRB3, CDC50B, RAB29, DNASE1, APOA1, PPM1D, MED19, RPS27A, CPSF2, ADAM11, VCPKMT, CMSS1, TMEM50A, AGR2, ATP5PB, FAM221A, CIB2, RBM19, GPR45, LOC730159,
CNDP1, PEAR1, NACC1, AIF1, ZNF280C, FDPS, IL33, KCNMB2, ABAT, PSME2, RPL27A, TAFAZZIN, GBX2, SAMD12, NME4, MKNK2, SURF1, TRMT10B, OR4B1, USP40, SHE, RFC3, DYNC1LI2, ZNF208, EHMT1,
LTA4H, RPL28, EGF, PSMC2, PTOV1, TMC1, OASL, EIF4EBP3, MCM6, BIRC3, RHOT1, SRSF3, LOC100505478, JUN, FAM163A, UBE3C, XRN2, FBXO41, TUT4, TPMT, SLC9A6, TRPV1, MED18, SH3PXD2A, HMX1,
SH3RF3, GPHB5, STX19, ARHGEF1, DAP3, ATP5MJ, ABHD10, DCAF8, KCNH8, UTP14C, SLC25A11, CRBN, BIN3, MOK, KATNA1, PRELID3A, FOXA3, IKBIP, PIK3CA, ZFYVE9, PRPF18, ACTR3, CLPX, APBB3, SMURF1,
FBXO17, SLC35B4, SMIM12, CBX8, SNAP29, BPIFB4, FAM162A, SNURF, OR2T6, PALM2AKAP2, RPL23, FBXO44, MYO6, DBNL, NLRP9, WDR45, IL6R, MITF, RER1, CASP8AP2, UGT2A3, IFI16, NRBP1, PHB1, CCDC110,
CPTP, OCM, PFN1, GPRIN2, MAP4K5, PPY, TRMT13, KLF7, PPIA, PLEKHG4, NDUFV1, ZNF189, SUFU, TJP3, ADAM29, GORASP2, SLC24A4, ZNF341, IL10RA, EPHB4, RBM4B, SNN, SLC38A10, C12orf43, FECH,
ZNF3, GALNT1, POU4F1, FASTK, TGFBR3, HIKESHI, ARID4B, UGT1A6, ACTR5, BCL2L1, PGRMC2, NAPRT, HSPA12B, DIS3L, SMIM14, TTBK1, C1QL4, CABP4, SCTR, ADAMTS6, AOC3, UPK1B, EIF2S2, KLHL25, ZNRD2,
AMPH, CIAO2A, LEPROT, PHF7, TMEM150C, RTRAF, CEP95, RNF14, HMX3, CPXM1, ELOC, PDE8A, UBR4, MAPRE1, COA8, PIK3AP1, AKAP11, FRMD4B, ATP6AP2, TPCN2, IGF1, SAXO1, ZC3HAV1L, CCDC34, HDAC3,
PSMA8, SLAMF1, SGO2, ZBTB6, SNCG, PHLDA1, KLHL26, CARMIL2, USP48, UBE2N, TRAPPC4, NPC1L1, GTF3C4, DND1, TSTD2, LYZL6, ELAVL1, IRGM, TYW5, RBM38, DNAJC6, LIN9, RBP4, PTCRA, MCPH1,
IGF2R, SNX30, C1orf74, SNX27, SUCLA2, FSIP2, IL5RA, SULT4A1, BNIPL, C6orf120, SCARB2, NDST2, RWDD4, PPP2R3C, RNF6, PRKD2, RBBP4, NALCN, KBTBD11, ANO2, ELAPOR2, DUS4L, FRS3, KRT4, SLC40A1,
ETNK1, CDA, PSMD7, CCS, MUM1, CCT4, RBBP5, PRDM10, SLC18A1, SPINT4, PSKH1, TEX2, STUB1, ZNF235, IDS, ARL5A, KIF13A, BTNL9, DDX11, BEND3, SMAP2, ZNF503, NR0B2, PNPLA6, PFKFB1,
PPP1R27, SUOX, GPR183, MID1, OLA1, RAP1GAP, SYCE2, PREB, CYB5D2, HDLBP, PBRM1, ZFX, ELL3, DNAAF9, FLOT2, KCNJ16, LAMP3, SRP68, FLT3LG, PHGDH, FRG1, PTPN5, RPS6KL1, GLRA2, TMEM43,
EEF1E1, CCT5, PLAAT5, RIC3, SACK1C, HEATR5A, C2CD4C, MOSPD3, ATP7A, GPER1, CCDC8, ZDHHC4, P2RX4, EIF2S3, PSME1, NCS1, GSX2, UBE2W, GTF2E1, UQCRC1, VPS35L, TMEM17, LRBA, KGD4, MBP,
ANAPC2, PPP1R13B, UBL5, DMAC2L, APLP1, NPB, IFT172, NKAIN3, AMBN, MGST2, SPMIP8, NELFB, UCK1, PLA2G4A, SHQ1, RPS28, PGCKA1, MMP3, OR51E1, ACSL1, MANBAL, OR10J5, HDAC11, MARS1, MMEL1,
GTPBP8, GARIN5B, FNDC11, ACAD8, PAQR7, TMEM170A, WDR18, WBP2NL, LCN9, ADCYAP1R1, MTMR7, ECHS1, FCGBP, TMEM171, EGFL6, FJX1, TMEM60, DECR1, RNF115, MCM3, AKT1S1, CCR4, UBE2A, ZNF879, IQSEC1,
ADAM19, MKI67, COQ5, PAK1IP1, B3GALT1, STK38L, S100A10, FMN1, PLEKHB2, TFPI, MIER1, FAM149A, CYP1A1, CD46, ZBTB21, IFNGR1, ALDH5A1, EPPK1, MC3R, GPR75, RRAGC, RPL30, YPEL5, RCL1, GREB1L,
IP6K2, MEGF8, PARVB, PGC, PCDHGA2, PHOX2A, HLX, SEH1L, RAB22A, NPFFR2, KRT35, ZSCAN12, OR10Q1, RPL14, ZNF665, CASKIN2, FHIP2A, TMEM128, SNRPN, C17orf67, RAMP2, LYRM4, VN1R4, TESK1, SRPRA,
CEBPA, LGR5, SSBP1, BTN1A1, CAMSAP3, MRPL54, GPX7, BORCS8, HMGB4, SLC6A18, TBCD, DYTN, RETN, MEIS3, ARL13A, TAS2R4, HDGFL2, MAST4, ENO1, UMODL1, WWP1, OLIG3, TNFRSF14, BEAN1, GNG3,
DDX27, RELB, PKD1L2, TMEM33, ABCB8, GEMIN5, PRPSAP1, PEX11A, H3C8, SASS6, PATL2, NUPR2, FAM170B, POU4F3, PLIN4, GPX2, PLCL1, INPP5F, IMPG2, AKAP3, MLXIPL, DNAH11, TMEM184B, DSTN, ASPHD2,
PKD2L1, SCN7A, RPS8, ARHGAP12, SLC38A1, PRPF3, FGL2, THADA, RND1, TMCO4, LETM2, PRDM5, UCK2, IQCJ, NR1H3, AMOTL1, SH3BGRL3, TAF1D, KMT2C, ZNF513, CTSV, C2orf76, SUMO1, TCFL5, NEFL,
TPCN1, HDAC5, ELAC2, ZDHHC22, IL13RA1, CHMP2A, TFPT, RBFA, SFRP2, THUMPD2, ST8SIA4, GPR142, IRAK3, LRRC8A, TRIM24, MAF1, GIGYF2, SLC10A5, ZC3H11D, RSPH6A, WDR70, HDAC10, FAM170A, THAP2, CDC16,
KEAP1, GGCT, DNAJC21, NECAB2, CNGA2, TMC4, DPYSL4, COL9A1, PITHD1, RCBTB2, OR13J1, DCAF6, RTL8C, FSHB, SYCN, RAB39A, NUCB1, ENKD1, CORIN, APOC2, HACD1, HMOX2, SYTL5, ADAMTS10, PSMB10,
PGM1, VARS1, HSF2, MBD4, DBP, TBX21, VAC14, WDR89, BYSL, HNRNPAB, PAPSS2, SNX4, PLEKHM1, FN3K, SH3BGRL, SLC20A1, TXNDC8, CD164, IRGQ, NSD2, BCAT2, TMEM229A, HTT, CCM2, IKBKB,
CD80, FSD1, PCM1, MCM8, ATP1B4, RPP30, LUM, PHB2, BRD8, DDR1, TFB1M, TEX28, BPNT1, ITGA10, EIF3J, GAB1, YTHDC2, LIMA1, EZH1, BCCIP, SEMA3B, C1GALT1C1, PUS3, POU2F3, SGCZ,
MYO9B, STXBP2, SLC39A9, C2orf81, PCYT1B, COA4, MYEF2, PSMB7, C16orf95, RDH16, PSENEN, EQTN, SLC9A5, SLC38A9, TBC1D9B, ZNF622, ZC3H7B, SLC7A6OS, RHBDF1, ABHD11, SPRYD3, STX7, PSMA5, YIPF7, NFAT5,
INHBC, TULP3, AARD, SPACA4, DNAAF2, RPL15, STBD1, PURG, SETD7, GREM1, DHX34, HSPA14, MIB2, CUL5, KLHL15, AARSD1, GTF3C6, TNNI3K, COX16, IMMP2L, RIPPLY2, RPS12, SYT13, GPR153, TLR8,
RNF224, PALB2, CLSTN3, IL20RA, ALX1, SLC22A23, BNIP3L, MYBL2, MAB21L2, STMN4, ENGASE, FXYD4, DRC10, AP1G1, COPB2, SLC16A6, TARS2, TAAR2, CLASP1, WIPI2, OSR2, USP50, PRDM2, SNF8, PHF13,
HMBOX1, ATP2C2, ANKS6, UBXN1, FANCA, TPST2, LRP2BP, CFAP97, PEX11B, SQLE, MINDY1, HTRA2, COXFA4, ZNF827, CUEDC2, PIGF, MIER2, VWC2L, RPP21, PHLDB2, TAOK2, CD274, SLC25A31, TMEM205, GABARAP,
SLC2A4, FUT4, AIFM2, OR1M1, GALNTL5, TPD52L2, MYL12B, GRIN3B, SEC16A, CCNO, CCNB2, EML6, LRRC63, LMOD2, KCTD5, STK3, CFAP74, DRAM2, ANKLE1, KRT34, FDFT1, REEP6, LSM14B, PSMA7, TPH2,
HEATR6, TOR2A, RANBP3, PRUNE2, LAMB2, DUSP2, LRP2, SEC16B, ISCA2, ZFYVE19, SLFN5, PYROXD1, APCS, SKIC3, LRR1, BICC1, CCDC66, BPHL, RP9, HAX1, ALG1, VRTN, FAN1, CACUL1, PKD2L2,
ACTA2, SC5D, FGD4, KCNA6, PRICKLE1, ARHGAP21, RANBP1, GNG10, SIMC1, HNRNPR, SYAP1, ITSN2, SINHCAF, H1-2, SNX32, TCEAL7, ZNF438, ACMSD, TSHB, CCL4, CFAP96, SLC6A19, MPDZ, LRRC8D, RAP2C,
GKAP1, SERP1, COL25A1, PXK, F2RL2, HOGA1, ST6GALNAC4, AP1AR, EDAR, ZSWIM7, SEPTIN4, SMURF2, NCOA4, CAV1, SPATA3, HOXD10, SETBP1, PLA2G1B, CRH, KCP, IQCK, SMAD1, CRACR2A, HMGXB3, MAVS,
SPMAP2L, CSNK2B, CTRL, PCLAF, TESMIN, RUNDC1, CHMP3, OGFOD3, RABL3, BDKRB2, ALKBH5, SNX14, WNT10B, DAPL1, RFC1, IFT54, ZNHIT2, CD180, CRY2, CCNE2, FAM76A, SGF29, SFT2D2, NT5C1B, RASSF5,
RMND5A, HGH1, RPS11, ONECUT2, PRPF40B, RAB3GAP2, MYRFL, ANKS4B, SLC38A5, IL5, SIX5, METTL26, DPH7, EXOC3L2, DCAF10, DIO1, CCDC92, KPLCE, ADTRP, ELF4, PIP4P1, TRIQK, AMZ1, BCORL1, FHIT,
COG7, DAAM1, ANKRD13D, CCDC81, TEX30, HOXB4, MORN3, MSH6, DUOXA1, INTS11, HEMK2, MRPS34, POLR2A, CWC22, MGAT2, PLCXD2, RHOJ, FREM2, CRABP2, SYF2, DNMT3A, AFF1, COL19A1, TBPL2, RAB11FIP5,
SLC39A13, BAIAP2L1, PHKG1, IKZF4, ABLIM2, TAPBP, CCL13, METTL21A, KRT28, DNM1L, BDP1, WDR27, DPP6, HINFP, TMEM14C, CDC50A, PIP5KL1, VEPH1, CYTL1, RPP40, SLC16A12, CLDN4, RHOA, SOX15, SUCLG1,
GATAD1, CSNK1E, CNTNAP2, JUNB, PLAC8, LY6G5C, COLEC11, PMM1, EPS15, GPR155, LMO2, FBXL7, NAA60, ERF, POF1B, METTL9, TMEM176A, GGT6, DYDC2, PRKCA, TMEM204, PRG2, BTBD3, C2orf42, TCHHL1,
MXD1, FAM149B1, OMG, NINL, UQCR11, ALLC, SLC25A22, AQP5, HSD3B1, NIPSNAP1, ANKRD46, TBC1D12, NUS1, FASTKD2, CXCL3, FGGY, SLC1A7, SERINC3, ROMO1, SMOC2, TSR3, SHH, MTR, SLC2A5, COL16A1,
DPYSL2, LRRC34, C4orf51, APOBEC4, ZPR1, ERICH3, PENK, TPP1, LIPM, CHRNB3, RPL7A, OR10C1, NDRG4, C6orf136, SGSM3, HADH, PPP1R9B, REG3G, SLC51A, SLC30A9, CD300LG, TP53INP1, CAPN3, THAP1, LY6G6D,
NXPH2, TMC6, EIF3K, OMD, TATDN2, DAPK3, MTMR3, IL1A, THTPA, SH2D1A, METTL21C, UCHL1, LAD1, SLC35G2, SPIC, KCTD21, FLYWCH2, MRPS7, SZRD1, FAM229B, SUPT6H, PKN2, GRINA, CTF1, PPCS,
TUBGCP6, GPHA2, TSSK3, CRISP2, MESP2, S100A5, KRTAP15-1, CD226, IFT74, LIMK2, IL17D, KIF1A, SLC50A1, DLX2, GYS1, SPRY3, MND1, TSSK4, FPGS, TNNI1, MED9, IL4I1, C19orf47, EDNRA, ALDH9A1,
EBP, TMUB2, FASLG, GABPA, PKD1L1, KCNG1, ESPL1, GJD2, GBE1, GRAP2, KCTD19, LIAS, G6PC1, PWP1, SCAP, FKBP3, TMTC2, RTKN, PNPLA5, NELFE, HPCA, ZNF628, AJUBA, NR1H2, STKLD1,
ARRDC1, ADRA1D, TAS2R39, BACE1, ADSS1, HP1BP3, CEP164, CREB3L1, IRF7, RFX3, GOLM2, ZNF771, ADGRF4, TMEM63A, EIPR1, STRIP1, TXNRD2, DPT, TNNT2, KANSL2, DRG2, SART3, SYCP3, COL15A1, POPDC2,
GARNL3, GABRG1, MOS, PPP1R15B, ADAMTS14, SVIL, GPR82, PRDM14, NR1H4, HIGD2A, ADAMTS16, OR6K2, MYPN, PSAPL1, ECI1, FAM217A, TSPAN17, UGCG, AZIN1, DEPDC7, CCDC117, ANKUB1, LEFTY1, CLPTM1, FLII,
CD22, ELOVL6, SLCO6A1, TBXA2R, TTC9C, LDHC, CD300LF, ZNF687, DOCK9, CASKIN1, PDXK, CDK15, DNAJC12, RPL19, AQP11, AICDA, BPIFA3, CHM, C1orf146, BEST2, ZNF654, DHPS, RNF144A, UBE4B, NUCB2,
RGS7, CUL3, RYK, HOXD8, GPT, CFAP68, BIVM, LOC728392, PUDP, ANKRD13C, ZNF865, GFPT2, KRT26, OR52J3, ADAM15, SLC7A2, CETN3, GADD45A, KIF27, VAT1L, KCNE3, MAP7D3, RPS7, CD14, TLX2,
SAMD4A, GPC2, SLCO2A1, MSMO1, PRELID2, SCNN1B, TMEM185B, RASSF2, TMCO1, GFER, ASPNAT, PRKCSH, EMD, SLC16A14, NMU, NPEPL1, TMOD2, PTS, FA2H, EXOSC1, ADI1, TMEM37, CDYL2, C9orf85, PDGFRL,
SLC25A14, FIGNL1, BCAR1, CHPT1, NPHP4, REG1B, ZNF48, MAOB, TAF5L, CD55, PPP2R5D, PHLPP2, RPS13, EVI2B, SPACA9, APOB, ELMO3, CCDC169-SOHLH2, FXYD3, ARPC1B, BARX2, NLRX1, TNS1, KRT6B, TLX3,
CRTAC1, ARHGAP28, ASF1B, NOC3L, MROH1, PJA1, DUS1L, HSPE1, OR52L1, CELF4, HES7, LCA5L, FOXR1, KIT, PLEKHS1, LPCAT2, PRDX4, STAB1, ZP3, POLQ, PAQR5, L3HYPDH, BPIFC, PSMD1, C15orf40,
SPRR1A, CDK5RAP1, LLGL2, ATP6AP1, ANO9, UBE2Q2, SERPINI1, EID1, MRPL57, KLF6, PARP12, IDH3G, USP54, CMTM4, CUL4A, HTATIP2, HOOK1, CCNDBP1, ERH, TOX3, LDLR, GPR26, ADAMTSL1, ATP8A1, SERINC1,
ARHGAP26, OR10V1, NXPH1, GFAP, NSDHL, UBE2D2, IL1B, SOS2, EFHD2, SERPINA10, FMNL3, WDR25, RNF181, HIVEP1, ZNF750, PARP10, ANKRD11, SPOCK2, SFRP4, MAGEE1, ANLN, TBX15, C6orf15, PLSCR4, TUBA1B,
MRPS15, CCDC125, ZNF618, UBE2E2, AKAP12, DLEC1, CEP250, CDCA2, DCDC1, ZDHHC12, HDDC3, MMP9, ICAM1, PTPMT1, ZPLD1, ATOX1, DLGAP3, PRDM4, SMPD2, TMEM237, DCK, MAP3K13, CIDEB, C1QTNF6, PSMD13,
TMUB1, SLAMF9, YTHDF1, MARCO, NDUFAF2, HNRNPA2B1, UTS2B, PIN4, NPVF, DMRTA1, ARHGEF17, SERPING1, TMEM192, PHETA2, SOD1, CSHL1, PTPRS, TXLNB, SRRT, ZNF142, GRIPAP1, BCKDK, MEA1, PDGFB, INVS,
POLR3E, CD248, CELSR1, CBX2, C8B, SH2D6, GAS2L1, MLXIP, AGO3, FBP1, GREB1, GTPBP4, PLA2R1, KDM2A, COXFA4L2, FBXL17, UQCRQ, TARM1, AMDHD2, KXD1, LNPEP, TOPBP1, DENND10, RAB13, LEO1,
ADSS2, PPM1L, UGT2B28, SNX19, MGARP, MTRF1L, SLC35F6, RTL3, PRORP, GALC, ZNF358, NUP133, MYH7, ELAVL3, UBE2O, GHRHR, COBLL1, OGFOD2, NUP153, USO1, TIMM29, ALG2, L3MBTL3, PDIA6, FAU,
TRMT10A, PHEX, GLYR1, JKAMP, F7, AIPL1, INTS9, RAB44, GPR88, CCT3, OR52I2, RAB2A, TMC3, CDKAL1, LRP11, PDK3, NDUFAF7, CYP2U1, NPBWR1, PCDHGC3, GJB5, MBD5, VPS37C, FKBP9, BET1L,
GBA1, APLF, PIGG, ASB11, H4C16, S100G, PAK6, CTNND2, INSIG1, ADCY3, GK2, DENND4B, PTH, FBLN5, HOXD3, PRKAR1B, DSC1, CIB3, GPC4, FBXL13, IGBP1, CRYGD, PCDHAC2, CENPQ, ADAT2,
TSC22D1, B4GALNT2, HCN4, KNSTRN, ENDOD1, ZSWIM9, RALGDS, NTF4, FAM124B, CYP7A1, ABTB2, PPOX, REX1BD, BAG2, LUC7L, RAD9B, AGPAT2, HYCC1, TRIM27, DNAH9, RALYL, MASTL, TEX264, EFR3B, HSPD1,
CIMIP4, PATE2, ANKRD33, HAO2, GEMIN4, DPEP3, CP, FAM167B, PSMB1, DNAJB4, CD84, KRT17, PDZK1IP1, PIGV, SLC22A2, ACSL4, DACT2, NDP, STAMBPL1, CER1, KIF17, THBD, SLC25A53, FOXK2, FBXO32,
RTL4, OAZ2, PADI2, PBX1, HCAR1, TRIP6, KRCC1, PPP2R5E, KHSRP, TAF11, RGS1, GLT1D1, GSTO1, PEA15, ATP11A, TMEM225, CCSER2, NUP58, EVX1, DNM3, TMEM125, SOCS6, PSME3, GPAT2, DNAJA1,
NPRL3, LHX5, FUT1, OR6F1, SMC5, BACC1, SPECC1, OR11A1, FAM228B, CWC15, DLX5, RFTN2, SCAMP1, CCDC158, DEGS2, OR1J1, STON1, CDC42BPB, UBAP1, ODF2L, BSN, OR10P1, NRG4, MCFD2, CRYBB1,
VSTM4, WNT8B, BUB1, RBM34, PFKM, ACLY, PTCHD1, CCDC134, ADAM20, SLC6A9, LAMTOR1, RBMX2, ROR2, SERPINB1, WNT9A, CTNNA3, CNTLN, ALKBH2, BCAS3, VPS50, DCUN1D4, MON1A, IL1R2, HNF1A, CYP4F2,
CREBL2, CEACAM20, ZNF639, WDR73, DNAJC5B, LPIN3, C14orf180, NANOG, IL17RE, MTCH2, CDC73, WFIKKN1, HTR2A, WDR76, FGFBP3, COPS7B, NDUFA2, SPEN

Gene set: superficial stratum of r7BI
